Organism: Drosophila melanogaster
Source: FlyEnrichr library GO Biological Process GeneRIF
Set type: genes linked to the term through PubMed papers that mention both

Genes (13):
- 192347
- aPKC (atypical protein kinase C)
- cnc (cap-n-collar)
- crb (crumbs)
- Desat1 (Desaturase 1)
- dsb (debris buster)
- Esyt2 (Extended synaptotagmin-like protein 2)
- Ilp2 (Insulin-like peptide 2)
- l(2)gl (lethal (2) giant larvae)
- PKD (Protein Kinase D)
- Pvr (PDGF- and VEGF-receptor related)
- tra2 (transformer 2)
- Tre1 (Trapped in endoderm 1)

Set: regulation of lipid metabolic process (GO:0019216)
